Organism: Saccharomyces cerevisiae S288C
Source: Alliance of Genome Resources disease annotations
Evidence codes: IEA electronic annotation

Associated genes (56):
- GPA1 (guanine nucleotide-binding protein subunit alpha): implicated via orthology, IEA based on GNAQ (Hsa); IEA based on GNAQ (Hsa), Gnaq (Mmu)
- MGM1 (dynamin-related GTPase MGM1): marker via orthology, IEA based on OPA1 (Hsa), Opa1 (Rno)
- SMC1 (cohesin subunit SMC1): implicated via orthology, IEA based on SMC1A (Hsa)
- PPH22 (phosphoprotein phosphatase 2A catalytic subunit PPH22): marker via orthology, IEA based on PPP2CA (Hsa)
- CTA1 (catalase A): marker via orthology, IEA based on CAT (Hsa)
- CTT1 (catalase T): marker via orthology, IEA based on CAT (Hsa)
- SOD2 (superoxide dismutase SOD2): implicated via orthology, IEA based on Sod2 (Mmu)
- SGV1 (cyclin-dependent serine/threonine protein kinase SGV1): marker via orthology, IEA based on CDK9 (Hsa)
- SPO14 (phospholipase D): marker via orthology, IEA based on Pld2 (Rno)
- TOR1 (phosphatidylinositol kinase-related protein kinase TOR1): marker via orthology, IEA based on MTOR (Hsa)
- BUD5 (Ras family guanine nucleotide exchange factor BUD5): marker via orthology, IEA based on RAPGEF3 (Hsa)
- MDH3 (malate dehydrogenase MDH3): implicated via orthology, IEA based on Mdh2 (Rno)
- TPK1 (cAMP-dependent protein kinase catalytic subunit TPK1): implicated via orthology, IEA based on PRKACA (Hsa)
- GLC7 (type 1 serine/threonine-protein phosphatase catalytic subunit GLC7): marker via orthology, IEA based on Ppp1cc (Rno)
- HMX1 (Hmx1p): implicated via orthology, IEA based on Hmox1 (Rno)
- PKC1 (protein kinase C): marker via orthology, IEA based on Prkca (Rno), Prkcb (Rno)
- NHP6A (high-mobility group nucleosome-binding protein): marker via orthology, IEA based on HMGB1 (Hsa)
- YJL070C (metallo-dependent hydrolase superfamily protein): implicated via orthology, IEA based on AMPD1 (Hsa)
- VPS30 (beclin 1): marker via orthology, IEA based on Becn1 (Rno)
- DUN1 (serine/threonine protein kinase DUN1): marker via orthology, IEA based on CHEK2 (Hsa)
- MYO1 (myosin 1): marker via orthology, IEA based on MYH6 (Hsa), Myh6 (Rno), Myh7 (Rno)
- LRG1 (GTPase-activating protein LRG1): implicated via orthology, IEA based on Csrp3 (Mmu)
- VVS1 (Vvs1p): marker via orthology, IEA based on SLC2A4 (Hsa)
- MDH1 (malate dehydrogenase MDH1): implicated via orthology, IEA based on Mdh2 (Rno)
- FPR1 (peptidylprolyl isomerase FPR1): marker via orthology, IEA based on Fkbp1b (Rno)
- PEP4 (proteinase A): marker via orthology, IEA based on REN (Hsa)
- TOK1 (Tok1p): marker via orthology, IEA based on Kcnk2 (Rno)
- TOR2 (phosphatidylinositol kinase-related protein kinase TOR2): marker via orthology, IEA based on MTOR (Hsa)
- CIT2 (citrate (Si)-synthase CIT2): implicated via orthology, IEA based on Cs (Rno)
- STE4 (G protein subunit beta): implicated via orthology, IEA based on GNB1 (Hsa)
- TPK2 (cAMP-dependent protein kinase catalytic subunit TPK2): implicated via orthology, IEA based on PRKACA (Hsa)
- ABF2 (DNA-binding protein ABF2): marker via orthology, IEA based on HMGB1 (Hsa) | implicated via orthology, IEA based on Hmgb1 (Rno)
- YNK1 (nucleoside diphosphate kinase): marker via orthology, IEA based on NME2 (Hsa)
- YLR001C (uncharacterized protein): marker via orthology, IEA based on POSTN (Hsa) | implicated via orthology, IEA based on Postn (Rno)
- DYN2 (dynein light chain): marker via orthology, IEA based on Dynll1 (Rno)
- PDE2 (3',5'-cyclic-nucleotide phosphodiesterase PDE2): implicated via orthology, IEA based on Pde9a (Rno) | marker via orthology, IEA based on PDE9A (Hsa)
- PPH21 (phosphoprotein phosphatase 2A catalytic subunit PPH21): marker via orthology, IEA based on PPP2CA (Hsa)
- CIT3 (citrate (Si)-synthase CIT3): implicated via orthology, IEA based on Cs (Rno)
- MCM1 (transcription factor MCM1): marker via orthology, IEA based on SRF (Hsa)
- AMD1 (AMP deaminase): implicated via orthology, IEA based on AMPD1 (Hsa)
- CIT1 (citrate (Si)-synthase CIT1): implicated via orthology, IEA based on Cs (Rno)
- CTS2 (putative chitinase): marker via orthology, IEA based on CHI3L1 (Hsa)
- FOL2 (GTP cyclohydrolase I): marker via orthology, IEA based on Gch1 (Rno)
- NUC1 (ribonuclease): marker via orthology, IEA based on Endog (Rno)
- PLC1 (phosphatidylinositol phospholipase C): implicated via orthology, IEA based on Plcd1 (Rno)
- MDH2 (malate dehydrogenase MDH2): implicated via orthology, IEA based on Mdh2 (Rno)
- TOM71 (protein channel TOM71): marker via orthology, IEA based on TOMM70 (Hsa) | implicated via orthology, IEA based on Tomm70 (Rno)
- CCH1 (calcium channel protein CCH1): implicated via orthology, IEA based on CACNA1C (Hsa)
- HSF1 (stress-responsive transcription factor HSF1): marker via orthology, IEA based on Hsf1 (Rno)
- FKH1 (forkhead family transcription factor FKH1): marker via orthology, IEA based on FOXC1 (Hsa), FOXC2 (Hsa)
- BCY1 (cAMP-dependent protein kinase regulatory subunit BCY1): implicated via orthology, IEA based on PRKAR2A (Hsa)
- HST2 (histone deacetylase HST2): marker via orthology, IEA based on Sirt3 (Rno)
- VPS73 (putative sugar transporter): marker via orthology, IEA based on SLC2A4 (Hsa)
- GPA2 (guanine nucleotide-binding protein subunit alpha): implicated via orthology, IEA based on GNAQ (Hsa)
- TOM70 (protein channel TOM70): marker via orthology, IEA based on TOMM70 (Hsa) | implicated via orthology, IEA based on Tomm70 (Rno)
- TPK3 (cAMP-dependent protein kinase catalytic subunit TPK3): implicated via orthology, IEA based on PRKACA (Hsa)

Further genes annotated to more specific terms (12):
- FAA3 (long-chain fatty acid-CoA ligase FAA3)
- SSA1 (Hsp70 family ATPase SSA1)
- SSA3 (Hsp70 family ATPase SSA3)
- PPA2 (inorganic diphosphatase PPA2)
- ATG7 (Atg7p)
- SSA2 (Hsp70 family chaperone SSA2)
- FAA4 (long-chain fatty acid-CoA ligase FAA4)
- FAA1 (long-chain fatty acid-CoA ligase FAA1)
- YPK9 (putative acid anhydride hydrolase)
- SSA4 (Hsp70 family chaperone SSA4)
- IPP1 (inorganic diphosphatase IPP1)
- FZO1 (mitofusin)

Disease: congestive heart failure
A heart disease that is characterized by any structural or functional cardiac disorder that impairs the ability of the heart to fill with or pump a sufficient amount of blood throughout the body.
Identifier: DOID:6000
Synonyms: Cardiac Failure; CHF; congestive cardiac failure; congestive heart disease; Heart Decompensation; Heart Failure
Parent terms: is a heart disease
Child terms with annotated genes: cardiac arrest (7); Cor pulmonale (3); Ventricular Dysfunction (5); systolic heart failure (4)
